# vitamin K-dependent clotting factors, combined deficiency of, type 2

Organism: Homo sapiens
Source: GenCC gene-disease validity submissions

Genes (1):
- VKORC1 (vitamin K epoxide reductase complex subunit 1): moderate (autosomal recessive, ClinGen) PMID:14765194 PMID:18315553; limited (unknown, Labcorp Genetics (formerly Invitae)) PMID:14765194; strong (autosomal recessive, PanelApp Australia) PMID:14765194 PMID:21900891

Identifier: MONDO:0011837
